ZKSCAN7 (Homo sapiens): relations recorded in curated interaction databases

ZKSCAN7 interacts with C9orf72 (IntAct) [PMID 29950492]; CBX2 (IntAct/BioGRID) [PMID 21282530]; CBX4 (BioGRID) [PMID 21282530]; CBX6 (BioGRID) [PMID 21282530]; CRK (IntAct/BioGRID) [PMID 25814554]; NFIC (IntAct/BioGRID/HPRD) [PMID 16189514]; PGBD1 (IntAct/BioGRID) [PMID 32296183]; PLCG2 (IntAct/BioGRID) [PMID 25814554]; RHOU (BioGRID) [PMID 26598620]; RIGI (BioGRID) [PMID 32513696]; SCAND1 (IntAct/BioGRID/HPRD) [PMID 16189514, 25416956, 32296183]; TCEANC (IntAct/BioGRID) [PMID 16189514, 20211142, 32296183]; ZKSCAN4 (IntAct/BioGRID) [PMID 25416956, 26871637, 31515488, 32296183]; ZNF446 (IntAct/BioGRID) [PMID 25416956]; ZSCAN12 (IntAct/BioGRID) [PMID 21516116, 25416956]; ZSCAN21 (IntAct/BioGRID) [PMID 25416956, 32296183]; ZSCAN22 (IntAct/BioGRID) [PMID 32296183]; ZSCAN23 (IntAct/BioGRID) [PMID 32296183]; ZSCAN32 (IntAct/BioGRID/HPRD) [PMID 16189514, 32296183].